positive regulation of circadian sleep/wake cycle, wakefulness
Rattus norvegicus, Gene Ontology annotations

Any process that increases the frequency, or extent of the wakeful phase of the circadian sleep/wake cycle. The wakeful phase is the part of the circadian sleep/wake cycle where the organism is not asleep.

Identifier: GO:0010841
Parent terms: is a regulation of circadian sleep/wake cycle, wakefulness; is a positive regulation of circadian rhythm; is a positive regulation of behavior
Regulates: positively regulates circadian sleep/wake cycle, wakefulness
Aspect: biological process
Evidence codes: IDA direct assay; IMP mutant phenotype; ISO sequence orthology; ISS sequence or structural similarity

Genes annotated directly (5):
- Nlgn1 (neuroligin 1): involved in, ISS; ISO
- Nps (neuropeptide S): involved in, IDA PMID:22300983
- Ptger1 (prostaglandin E receptor 1): involved in, IDA PMID:10923657
- Uts2 (urotensin 2): involved in, IDA PMID:15944374
- Uts2r (urotensin 2 receptor): involved in, IMP PMID:15944374
